Phenotype: ethosuximide resistant
Species: Caenorhabditis elegans
Database: WormBase phenotype annotations
Description: Animals fail to respond to the concentration of ethosuximide, which acts as an anticonvulsant, that elicits a response in control animals. Alternatively, animals require increased concentration or longer exposure to this compound to elicit the response compared to control animals.
Identifier: WBPhenotype:0001617
Parent terms: is a chemical resistant; is a anticonvulsant resistant

Genes whose perturbation gives this phenotype (2):
- egl-1 (Programmed cell death activator egl-1): (allele) WBPaper00024698
- osm-3 (Osmotic avoidance abnormal protein 3): (allele) WBPaper00024698
